Lung
Mus musculus, miEAA, TransmiR Tissues precursor

microRNAs (441):
mmu-let-7a-2, mmu-let-7e, mmu-let-7g, mmu-mir-100, mmu-mir-101a, mmu-mir-101c, mmu-mir-103-1, mmu-mir-103-2, mmu-mir-106b, mmu-mir-107, mmu-mir-1190, mmu-mir-1191b, mmu-mir-1192, mmu-mir-12180, mmu-mir-12181, mmu-mir-12182, mmu-mir-12184, mmu-mir-12185, mmu-mir-12191, mmu-mir-12192, mmu-mir-12193, mmu-mir-12194, mmu-mir-12197, mmu-mir-12199, mmu-mir-12200,
mmu-mir-12201, mmu-mir-12202, mmu-mir-1249, mmu-mir-1251, mmu-mir-125a, mmu-mir-125b-1, mmu-mir-126a, mmu-mir-126b, mmu-mir-129-2, mmu-mir-1291, mmu-mir-130a, mmu-mir-130b, mmu-mir-130c, mmu-mir-132, mmu-mir-139, mmu-mir-143, mmu-mir-145a, mmu-mir-145b, mmu-mir-147, mmu-mir-148a, mmu-mir-148b, mmu-mir-150, mmu-mir-153, mmu-mir-15a, mmu-mir-16-1,
mmu-mir-1668, mmu-mir-17, mmu-mir-1839, mmu-mir-1843b, mmu-mir-185, mmu-mir-187, mmu-mir-188, mmu-mir-1893, mmu-mir-1894, mmu-mir-1897, mmu-mir-1898, mmu-mir-18a, mmu-mir-1903, mmu-mir-190a, mmu-mir-190b, mmu-mir-191, mmu-mir-192, mmu-mir-1929, mmu-mir-1936, mmu-mir-1938, mmu-mir-194-2, mmu-mir-1942, mmu-mir-1943, mmu-mir-1945, mmu-mir-1955,
mmu-mir-1956, mmu-mir-195a, mmu-mir-1960, mmu-mir-1962, mmu-mir-1963, mmu-mir-1964, mmu-mir-1966, mmu-mir-1967, mmu-mir-1968, mmu-mir-196a-1, mmu-mir-1970c, mmu-mir-1981, mmu-mir-1982, mmu-mir-19a, mmu-mir-19b-1, mmu-mir-1b, mmu-mir-200a, mmu-mir-200b, mmu-mir-207, mmu-mir-208b, mmu-mir-20a, mmu-mir-212, mmu-mir-218-1, mmu-mir-218-2, mmu-mir-21a,
mmu-mir-21c, mmu-mir-22, mmu-mir-25, mmu-mir-26a-1, mmu-mir-26a-2, mmu-mir-26b, mmu-mir-2861, mmu-mir-290b, mmu-mir-292b, mmu-mir-29b-2, mmu-mir-29c, mmu-mir-301a, mmu-mir-301b, mmu-mir-3058, mmu-mir-3060, mmu-mir-3061, mmu-mir-3062, mmu-mir-3064, mmu-mir-3065, mmu-mir-3066, mmu-mir-3068, mmu-mir-3072, mmu-mir-3073b, mmu-mir-3074-2, mmu-mir-3075,
mmu-mir-3076, mmu-mir-3084-1, mmu-mir-3084-2, mmu-mir-3086, mmu-mir-3087, mmu-mir-3091, mmu-mir-3099, mmu-mir-30a, mmu-mir-30b, mmu-mir-30c-1, mmu-mir-30c-2, mmu-mir-30d, mmu-mir-30e, mmu-mir-3101, mmu-mir-3102, mmu-mir-32, mmu-mir-320, mmu-mir-326, mmu-mir-33, mmu-mir-330, mmu-mir-331, mmu-mir-335, mmu-mir-338, mmu-mir-339, mmu-mir-342,
mmu-mir-344g, mmu-mir-3470a, mmu-mir-3473c, mmu-mir-3473e, mmu-mir-3473f, mmu-mir-3473g, mmu-mir-350, mmu-mir-3535, mmu-mir-3569, mmu-mir-362, mmu-mir-375, mmu-mir-378c, mmu-mir-3960, mmu-mir-3965, mmu-mir-3971, mmu-mir-423, mmu-mir-425, mmu-mir-429, mmu-mir-449a, mmu-mir-449b, mmu-mir-449c, mmu-mir-450a-1, mmu-mir-450a-2, mmu-mir-450b, mmu-mir-455,
mmu-mir-466f-4, mmu-mir-466q, mmu-mir-484, mmu-mir-486b, mmu-mir-491, mmu-mir-497a, mmu-mir-499, mmu-mir-500, mmu-mir-501, mmu-mir-505, mmu-mir-5112, mmu-mir-5113, mmu-mir-5114, mmu-mir-5121, mmu-mir-5122, mmu-mir-5123, mmu-mir-5124a, mmu-mir-5125, mmu-mir-5132, mmu-mir-5133, mmu-mir-5136, mmu-mir-532, mmu-mir-542, mmu-mir-546, mmu-mir-5615-1,
mmu-mir-5618, mmu-mir-5619, mmu-mir-5620, mmu-mir-5621, mmu-mir-5623, mmu-mir-5624, mmu-mir-5626, mmu-mir-5627, mmu-mir-568, mmu-mir-5709, mmu-mir-5710, mmu-mir-592, mmu-mir-615, mmu-mir-6236, mmu-mir-6340, mmu-mir-6345, mmu-mir-6352, mmu-mir-6357, mmu-mir-6372, mmu-mir-6374, mmu-mir-6376, mmu-mir-6377, mmu-mir-6385, mmu-mir-6387, mmu-mir-6391,
mmu-mir-6398, mmu-mir-6400, mmu-mir-6403, mmu-mir-6404, mmu-mir-6405, mmu-mir-6407, mmu-mir-6418, mmu-mir-6516, mmu-mir-6537, mmu-mir-6538, mmu-mir-6539, mmu-mir-6541, mmu-mir-664, mmu-mir-6715, mmu-mir-674, mmu-mir-675, mmu-mir-678, mmu-mir-681, mmu-mir-686, mmu-mir-688, mmu-mir-6898, mmu-mir-6899, mmu-mir-6901, mmu-mir-6902, mmu-mir-6905,
mmu-mir-6906, mmu-mir-6907, mmu-mir-6909, mmu-mir-6910, mmu-mir-6911, mmu-mir-6913, mmu-mir-6916, mmu-mir-6917, mmu-mir-6919, mmu-mir-692-1, mmu-mir-6921, mmu-mir-6922, mmu-mir-6926, mmu-mir-6928, mmu-mir-6930, mmu-mir-6931, mmu-mir-6933, mmu-mir-6936, mmu-mir-6939, mmu-mir-694, mmu-mir-6940, mmu-mir-6942, mmu-mir-6943, mmu-mir-6944, mmu-mir-6945,
mmu-mir-6948, mmu-mir-6949, mmu-mir-6951, mmu-mir-6952, mmu-mir-6954, mmu-mir-6955, mmu-mir-6956, mmu-mir-6957, mmu-mir-6958, mmu-mir-6959, mmu-mir-6962, mmu-mir-6963, mmu-mir-6964, mmu-mir-6965, mmu-mir-6966, mmu-mir-6967-1, mmu-mir-6967-2, mmu-mir-6968, mmu-mir-697, mmu-mir-6970, mmu-mir-6971, mmu-mir-6973a, mmu-mir-6977, mmu-mir-6978, mmu-mir-6979,
mmu-mir-6980, mmu-mir-6981, mmu-mir-6984, mmu-mir-6986, mmu-mir-6987, mmu-mir-6988, mmu-mir-6989, mmu-mir-6990, mmu-mir-6992, mmu-mir-6993, mmu-mir-6995, mmu-mir-6996, mmu-mir-6997, mmu-mir-6998, mmu-mir-6999, mmu-mir-700, mmu-mir-7001, mmu-mir-7002, mmu-mir-7004, mmu-mir-7005, mmu-mir-7006, mmu-mir-7008, mmu-mir-7009, mmu-mir-701, mmu-mir-7011,
mmu-mir-7012, mmu-mir-7015, mmu-mir-7016, mmu-mir-7017, mmu-mir-7019, mmu-mir-702, mmu-mir-7020, mmu-mir-7021, mmu-mir-7022, mmu-mir-7023, mmu-mir-7024, mmu-mir-7026, mmu-mir-7027, mmu-mir-7028, mmu-mir-7030, mmu-mir-7032, mmu-mir-7034, mmu-mir-7035, mmu-mir-7036a, mmu-mir-7036b, mmu-mir-7037, mmu-mir-7038, mmu-mir-7043, mmu-mir-7044, mmu-mir-7046,
mmu-mir-7048, mmu-mir-7049, mmu-mir-705, mmu-mir-7051, mmu-mir-7053, mmu-mir-7054, mmu-mir-7055, mmu-mir-7057, mmu-mir-7059, mmu-mir-706, mmu-mir-7062, mmu-mir-7065, mmu-mir-7066, mmu-mir-7067, mmu-mir-7068, mmu-mir-7069, mmu-mir-707, mmu-mir-7072, mmu-mir-7074, mmu-mir-7075, mmu-mir-7077, mmu-mir-7078, mmu-mir-7079, mmu-mir-7080, mmu-mir-7081,
mmu-mir-7087, mmu-mir-7089, mmu-mir-709, mmu-mir-7090, mmu-mir-7115, mmu-mir-7116, mmu-mir-718, mmu-mir-721, mmu-mir-7212, mmu-mir-7213, mmu-mir-7215, mmu-mir-7218, mmu-mir-7219, mmu-mir-7225, mmu-mir-7226, mmu-mir-7227, mmu-mir-7235, mmu-mir-7237, mmu-mir-7243, mmu-mir-744, mmu-mir-760, mmu-mir-761, mmu-mir-7647, mmu-mir-7652, mmu-mir-7653,
mmu-mir-7654, mmu-mir-7656, mmu-mir-7657, mmu-mir-7658, mmu-mir-7661, mmu-mir-7662, mmu-mir-7663, mmu-mir-7670, mmu-mir-7671, mmu-mir-7672, mmu-mir-7675, mmu-mir-7676-2, mmu-mir-7677, mmu-mir-7679, mmu-mir-7682, mmu-mir-7687, mmu-mir-7688, mmu-mir-7a-1, mmu-mir-8093, mmu-mir-8094, mmu-mir-8095, mmu-mir-8097, mmu-mir-8098, mmu-mir-8099-1, mmu-mir-8100,
mmu-mir-8103, mmu-mir-8107, mmu-mir-8109, mmu-mir-8112, mmu-mir-8113, mmu-mir-8114, mmu-mir-8115, mmu-mir-8116, mmu-mir-8119, mmu-mir-874, mmu-mir-877, mmu-mir-9-3, mmu-mir-92a-1, mmu-mir-92b, mmu-mir-93, mmu-mir-99b
